# Endothelial cell, Sciatic nerve

Organism: Mus musculus
Source: CellMarker 2.0
Tissue: Sciatic nerve
Condition: normal

Marker genes (3):
- Pecam1 (platelet/endothelial cell adhesion molecule 1): experiment (PMID 32994417, 33263277)
- Esam (endothelial cell-specific adhesion molecule): experiment (PMID 30503141)
- Plvap (plasmalemma vesicle associated protein): experiment (PMID 30503141)

Cell Ontology: CL:0000115
Papers: Mesenchymal Precursor Cells in Adult Nerves Contribute to Mammalian Tissue Repair and Regeneration. Cell stem cell 2019 (PMID 30503141) | Satellite glial cells promote regenerative growth in sensory neurons. Nature communications 2020 (PMID 32994417) | Analysis of the immune response to sciatic nerve injury identifies efferocytosis as a key mechanism of nerve debridement. eLife 2020 (PMID 33263277)
